aland island eye disease
Homo sapiens, Harmonizome dataset DISEASES Text-mining Gene-Disease Association Evidence Scores

Set type: disease
Association: gene-disease associations from automated text-mining of biomedical literature
Measurement: association by text-mining

Genes (12):
GK CACNA1F RP2 ZNF41 ZNF81 NYX NDP OTC NR0B1 DMD PTER SYP
